Organism: Danio rerio
Source: Gene Ontology annotations
Aspect: biological process
Evidence codes: IEA electronic annotation

Genes annotated directly (2):
- bglapl (bone gamma-carboxyglutamate (gla) protein, like): involved in, IEA
- bglap (bone gamma-carboxyglutamate protein): involved in, IEA

Further genes annotated to more specific terms (5):
grb10b, inpp5ka, inpp5kb, pid1, tns2b

GO term: regulation of cellular response to insulin stimulus
Any process that modulates the frequency, rate or extent of cellular response to insulin stimulus.
Identifier: GO:1900076
Parent terms: is a regulation of response to stimulus; is a regulation of cellular process
Regulates: regulates cellular response to insulin stimulus
Child terms with annotated genes: negative regulation of cellular response to insulin stimulus (5)
